JABERI-ELAHI SYNDROME
Homo sapiens, Rat Genome Database disease ontology annotations

An autosomal recessive neurodevelopmental disorder characterized by developmental delay and intellectual disability with additional variable features. (OMIM)

Identifier: DOID:9005019
Synonyms: GTPBP2-RELATED CONDITION; JABELS
Parent terms: is a Neurodevelopmental Disorders
Evidence codes: IAGP association of genotype and phenotype

Genes annotated directly (1):
- GTPBP2 (GTP binding protein 2): IAGP from ClinVar; IAGP from OMIM; IAGP from ClinVar PMID:25741868; 1 more
